Structure: pupal epidermis
Species: Drosophila melanogaster
Database: Alliance of Genome Resources curated wild-type expression
Description: Epidermis of the pupa.
Identifier: FBbt:00005400
Parent terms: is a epidermis; part of pupal integumentary system

Genes expressed here (6):
- bab1 (bric a brac 1): (pharate adult stage P11(ii), immunohistochemistry) PMID:24261445; (pharate adult stage P9, immunohistochemistry) PMID:24261445; 10 more
- bab2 (bric a brac 2): (pharate adult stage P10, immunohistochemistry) PMID:24261445; (pharate adult stage P11, immunohistochemistry) PMID:24261445; 10 more
- bib (big brain): (pupal stage P6, immunohistochemistry) PMID:9367444
- drd (drop dead): (pharate adult stage, immunohistochemistry) PMID:22010830
- fru (fruitless): (pharate adult stage P9, immunohistochemistry) PMID:10861565; (pharate adult stage P8, immunohistochemistry) PMID:10861565
- y (yellow): (pharate adult stage, in situ reporter) PMID:27508387
